Echovirus E6 2C
Homo sapiens, Enrichr library Virus-Host PPI P-HIPSTer 2020

Set type: human proteins that interact, or are predicted to interact, with a virus or viral protein
Resource: http://phipster.org/

Genes (36):
- ANK2 (ankyrin 2)
- ARRB2 (arrestin beta 2)
- ATM (ATM serine/threonine kinase)
- BCS1L (BCS1 ubiquinol-cytochrome c reductase complex chaperone)
- BRCA1 (BRCA1 DNA repair associated)
- CD55 (CD55 molecule (Cromer blood group))
- CLPB (ClpB family mitochondrial disaggregase)
- CXADR (CXADR cell adhesion molecule)
- FN1 (fibronectin 1)
- GRB2 (growth factor receptor bound protein 2)
- ILK (integrin linked kinase)
- MCM7 (minichromosome maintenance complex component 7)
- NOTCH4 (notch receptor 4)
- PAICS (phosphoribosylaminoimidazole carboxylase and phosphoribosylaminoimidazolesuccinocarboxamide synthase)
- PSMC1 (proteasome 26S subunit, ATPase 1)
- PSMC2 (proteasome 26S subunit, ATPase 2)
- PSMC4 (proteasome 26S subunit, ATPase 4)
- PSMC5 (proteasome 26S subunit, ATPase 5)
- PSMC6 (proteasome 26S subunit, ATPase 6)
- RAD23B (RAD23 nucleotide excision repair protein B)
- SFN (stratifin)
- SRC (SRC proto-oncogene, non-receptor tyrosine kinase)
- STAT1 (signal transducer and activator of transcription 1)
- STAT3 (signal transducer and activator of transcription 3)
- TAP2 (transporter 2, ATP binding cassette subfamily B member)
- TERF1 (telomeric repeat binding factor 1)
- TERF2 (telomeric repeat binding factor 2)
- TK1 (thymidine kinase 1)
- UBC (ubiquitin C)
- VCP (valosin containing protein)
- YWHAB (tyrosine 3-monooxygenase/tryptophan 5-monooxygenase activation protein beta)
- YWHAE (tyrosine 3-monooxygenase/tryptophan 5-monooxygenase activation protein epsilon)
- YWHAG (tyrosine 3-monooxygenase/tryptophan 5-monooxygenase activation protein gamma)
- YWHAH (tyrosine 3-monooxygenase/tryptophan 5-monooxygenase activation protein eta)
- YWHAQ (tyrosine 3-monooxygenase/tryptophan 5-monooxygenase activation protein theta)
- YWHAZ (tyrosine 3-monooxygenase/tryptophan 5-monooxygenase activation protein zeta)
